ZNF74 (zinc finger protein 74)
Homo sapiens, DoRothEA, low-confidence levels D and E

Confidence scale: A (highest, curated) to E (lowest, predicted from motifs or co-expression)

Confidence E, positive mode of regulation (429):
AAAS AARS2 ABCB8 ABCC10 ABHD14A ACAD10 ACAP3 ADCK1 ADCK5 AGO1 AMER1 ANAPC7 ANKRD13B ANKRD16 ANKRD54 ANKS6 AP4M1 APBA3 APOBEC3D ARAP1 ARL10 ARMCX2 ATG16L2 ATXN7L2 BACC1
BOP1 BTBD2 C19orf25 C19orf44 C1orf35 C20orf96 C2CD2L C3orf18 C9orf40 CACNB3 CACYBP CAD CAMSAP1 CAPN10 CBFA2T2 CBX1 CC2D1A CCDC102A CCDC120 CCDC22 CCNJL CDAN1 CDK10 CDK20 CDPF1
CELSR2 CEP19 CEP250 CEP78 CEP85 CEP89 CHMP7 CNPY4 CNTROB COG7 COG8 COPS7B CRTC1 CSK CTBP1 CUL7 CXXC1 CYB561D1 CZIB DALRD3 DCAF17 DCAKD DDX55 DEF8 DENND2D
DFFA DFFB DGKZ DHX34 DNAJA3 DNAJC9 DNASE1 DNMT3A DOK4 DPAGT1 DVL1 DVL2 EFNA4 EHMT2 ENTR1 ENTREP3 EP400 EPHB3 EPS15L1 ERCC2 EVL EXD2 FANCG FBXL19 FBXO44
FBXO46 FBXO6 FCSK FDX2 FGD1 FIGNL1 FLRT2 GALM GATD1 GDF11 GDPD1 GEMIN6 GGCX GOLGA3 GPR137 GPRASP3 GTF3C1 GTPBP3 HACL2 HCN3 HDAC1 HDAC10 HDAC11 HDHD3 HEMK1
HGH1 HINFP HOOK2 HSD11B1L HSD17B1 HSDL1 HTRA2 IGIP IL11RA IMPDH1 ING4 INPP5E INPPL1 INTS9 IPO13 IRF2BP1 IRF4 JRKL KAT2A KCTD15 KDM2B KHK KIAA0930 KLC2 KLC4
KLF9 KLHL17 KLHL22 KLRG1 L3MBTL2 LDLRAP1 LIN7B LLGL1 LMAN2L LRFN1 LRFN3 LRRC14 LRRC20 LRRC45 LRSAM1 LSM7 LYSMD2 LZTR1 MAPKBP1 MARK2 MAZ MBOAT7 MED20 MED22 MEN1
METTL21A MEX3A MEX3B MIB2 MIEF2 MON1A MORC2 MPV17 MRPL43 MRPS26 MRPS6 MT1X MTA1 MTNAP1 MTRFR MYPOP NAA10 NAT14 NBPF1 NCDN NELFB NEURL4 NIT1 NME6 NPRL2
NR2C2AP NTHL1 NUBP2 NUDT17 OPRL1 OSGEPL1 P3H4 PACC1 PAK1 PAK4 PANK4 PARP10 PARP16 PATZ1 PBX2 PDCD7 PEX6 PGBD2 PHC1 PHETA1 PIAS4 PIP4K2B PLCB3 PLXNA1 POLDIP3
POLG PPM1F PPP1R26 PPP1R37 PREB PRMT2 PRXL2B PSME2 PSPN PTCH2 PTPN23 PYGO2 PYROXD2 QRICH2 RAB24 RAD52 RARG RBFA RBM4B RCCD1 REXO4 RFNG RFXANK RGL2 RITA1
RNASEH2C RNF215 RNF220 RNF44 ROGDI RPUSD3 RSAD1 RTKN RUSC1 SAC3D1 SALL2 SAYSD1 SBK1 SCAMP4 SCRIB SEMA4F SEMA4G SETD4 SGK1 SGSM3 SH2B1 SH3BP5L SHARPIN SIRT2 SIRT4
SIX5 SLC12A9 SLC25A11 SLC25A19 SLC26A6 SLC35E2B SLC37A4 SLC46A1 SLC4A2 SLC6A9 SLX4 SMARCAL1 SMO SMUG1 SMYD2 SMYD5 SNAP47 SNPH SOX12 SPINDOC SPOUT1 STK25 STX10 STX12 STX1A
SUFU SUPT20H SYNGR1 TAB1 TAF4 TAF6 TAOK2 TARBP2 TBC1D10B TBC1D13 TBC1D17 TBC1D24 TBX6 TCF3 TCOF1 TDP1 TFAP4 TGIF2 THAP2 THAP3 THAP8 THEM6 THNSL1 TIMM21 TJAP1
TMCC2 TMCO4 TMEM161A TMEM170A TMEM216 TMEM221 TMEM223 TMEM229B TMEM25 TMEM250 TMEM39B TMEM79 TMEM94 TONSL TP53BP1 TPRA1 TRAF2 TRAPPC5 TRIM28 TRIM65 TRIM68 TSEN54 TSLIG3C TSNAXIP1 TSPAN17
TTC5 TUBGCP4 TYSND1 U2AF2 UBAC1 UBE2D4 UBE2O UBL4A UBQLN4 ULK3 UNC119 UNC45A UNK URGCP USP21 USP28 USP35 VILL VPS16 VPS26B VPS37D VPS72 WDR24 WDR5 WDR6
XKR8 XYLT2 YEATS2 ZBTB12 ZDHHC18 ZFHX2 ZFP41 ZFP62 ZFP64 ZFP69 ZFTRAF1 ZFYVE19 ZGLP1 ZMYM3 ZNF133 ZNF142 ZNF2 ZNF205 ZNF213 ZNF232 ZNF248 ZNF250 ZNF282 ZNF285 ZNF30
ZNF316 ZNF319 ZNF320 ZNF341 ZNF346 ZNF425 ZNF526 ZNF575 ZNF576 ZNF607 ZNF623 ZNF691 ZNF692 ZNF696 ZNF70 ZNF71 ZNF768 ZNF774 ZNF775 ZNF785 ZNF786 ZNF788P ZNF835 ZNF843 ZNF862
ZNF879 ZSCAN22 ZSCAN31 ZSWIM9
